microRNA set: RNASEH2B
Species: Homo sapiens
Database: miEAA, miRTarBase mature

microRNAs (56):
- hsa-miR-6500-3p
- hsa-miR-1233-5p
- hsa-miR-4478
- hsa-miR-4708-3p
- hsa-miR-30c-1-3p
- hsa-miR-6746-5p
- hsa-miR-6808-5p
- hsa-miR-6787-3p
- hsa-miR-216a-5p
- hsa-miR-508-5p
- hsa-miR-4649-3p
- hsa-miR-6893-5p
- hsa-miR-542-3p
- hsa-miR-940
- hsa-miR-4481
- hsa-miR-6742-3p
- hsa-miR-6771-5p
- hsa-miR-6778-5p
- hsa-miR-4252
- hsa-miR-6776-5p
- hsa-miR-5690
- hsa-miR-4793-3p
- hsa-miR-7106-5p
- hsa-miR-1262
- hsa-miR-4701-3p
- hsa-miR-561-5p
- hsa-miR-6720-5p
- hsa-miR-6736-5p
- hsa-miR-3614-5p
- hsa-miR-4745-5p
- hsa-miR-34b-3p
- hsa-miR-1827
- hsa-miR-665
- hsa-miR-6884-5p
- hsa-miR-766-5p
- hsa-miR-30c-2-3p
- hsa-miR-6731-5p
- hsa-miR-328-3p
- hsa-miR-3605-3p
- hsa-miR-8085
- hsa-miR-6077
- hsa-miR-6825-5p
- hsa-miR-485-5p
- hsa-miR-661
- hsa-miR-766-3p
- hsa-miR-6878-5p
- hsa-miR-6512-3p
- hsa-miR-6849-3p
- hsa-miR-6788-5p
- hsa-miR-216b-5p
- hsa-miR-7703
- hsa-miR-4722-5p
- hsa-miR-4768-3p
- hsa-miR-3929
- hsa-miR-2277-3p
- hsa-miR-7160-5p
